microRNA set: L-cysteine desulfurase complex (GO:1990221)
Species: Mus musculus
Database: miEAA, GO Annotations indirect mature

microRNAs (6):
mmu-miR-3085-3p mmu-miR-3470b mmu-miR-3087-3p mmu-miR-3064-5p mmu-miR-1896 mmu-miR-3113-5p
